# negative regulation of intrinsic apoptotic signaling pathway in response to osmotic stress

Organism: Bos taurus
Source: Gene Ontology annotations
Aspect: biological process
Evidence codes: IEA electronic annotation

Any process that stops, prevents or reduces the frequency, rate or extent of intrinsic apoptotic signaling pathway in response to osmotic stress.

Genes annotated directly (2):
- EPO (erythropoietin): involved in, IEA
- PTGS2 (prostaglandin-endoperoxide synthase 2): involved in, IEA

Identifier: GO:1902219
Synonyms: down regulation of intrinsic apoptotic signaling pathway in response to osmotic stress; down-regulation of intrinsic apoptotic signaling pathway in response to osmotic stress; downregulation of intrinsic apoptotic signaling pathway in response to osmotic stress
Parent terms: is a regulation of intrinsic apoptotic signaling pathway in response to osmotic stress; is a negative regulation of intrinsic apoptotic signaling pathway
Regulates: negatively regulates intrinsic apoptotic signaling pathway in response to osmotic stress
